Organism: Homo sapiens
Source: DoRothEA, low-confidence levels D and E
Confidence scale: A (highest, curated) to E (lowest, predicted from motifs or co-expression)

Confidence E, positive mode of regulation (301):
FAM227B, WEE1, DZIP1, NDFIP1, SPATA17, CAB39L, PAQR3, PRR29, RSPH1, DNAI4, DYNLRB2, SAXO6, ZNF10, CCDC74B, SMAD5, LRRIQ1, IFT52, TMEM263, TEDC1, IFT54, PPOX, SP3, TEKT1, CRIP1, OSER1,
JUND, RIBC2, IFT27, THYN1, TMEM67, PIH1D2, IGIP, CFAP90, OSCP1, UBXN10, SPATA4, PZP, ODAD4, FRZB, MLF1, LCA5, GRK4, POU6F1, GET1, DNAJC18, IAH1, SCLT1, KIAA1328, TPGS2, KIF9,
CRYZL1, ULK4, RFX2, CBY1, HMGB1, CFAP92, BDH2, TMEM232, FBXL13, SCAMP2, POT1, EFHC2, SPATA6, BBS4, LRRC23, GLT8D2, ANKAR, CZIB, DRC10, CFAP20DC, TDRP, THBS3, MNS1, IFT74, DNAI7,
SPATA7, CFAP184, HELQ, PLEKHH2, ZMYND12, CEP112, CABCOCO1, IFT38, PPP1R36, LRRC75B, EID2B, SFR1, IQGAP2, CCDC146, LEKR1, MFF, LCA5L, DRC7, LRRC43, RSPH9, CCDC110, DYNC2H1, BLTP1, RNF168, SPA17,
ZBBX, CCDC40, C4orf33, TEKT2, ANKRD16, CFAP107, FANK1, PIERCE2, DNALI1, PCNP, LETM1, IFT56, MICU3, ZFP28, ZNF34, FAM229B, PON2, EFHB, TCTN2, SMARCA1, CFAP210, ARHGEF6, TTC23L, WSB1, PIERCE1,
CCDC30, NEK11, AGR3, CDKL3, TMEM14A, TRAPPC2B, PACRG, PIBF1, AGBL2, NAALADL2, UVRAG, CAMLG, KIAA0825, FBXO15, IFT43, CFAP36, CFAP418, IQCH, DNAL1, KIF6, CFAP276, ZDHHC1, RRAGB, MOK, CFAP91,
OLFML1, PACRGL, SPACA9, AK9, IFT25, VMA22, JAZF1, UBE3D, BBS7, MATN2, EFHC1, SPAG17, CAPS, IFT88, CFAP221, NEK5, LRRCC1, DRC3, GK5, TMEM231, NME7, JHY, LRRC17, CLXN, HYDIN,
FAM184A, FAM204A, STPG1, BBS2, AGBL5, FHAD1, FAM8A1, DYNC2LI1, ASXL3, TDRD3, ARMCX1, METTL15, SLC9B1, RBBP7, KLHDC2, TCF7L1, IFT81, KLHDC1, CCDC170, HMGN3, ZNF141, IFT46, VWA3A, BEND5, SLC6A16,
RAB40B, TTC21A, INTU, IQUB, SH3BGRL, TPPP3, CDK9, MDH1B, IFT22, SPEF2, CLN5, CFAP96, DRC9, CCDC181, IQCK, RGS22, NPHP1, DRC1, RABL2B, SPATA6L, SLC35D2, ZNF438, CFAP58, KIF27, HIPK2,
UQCRB, RAB28, TSGA10, PPP2R2B, SSPN, IFT172, PRPH, EEF1AKMT2, CEP57, KLHDC9, MAP3K19, CFAP300, CFAP70, MORN2, ARMC3, MPC2, ANKRD36B, DRC12, CCDC148, CUBN, CDHR3, CASP9, TTLL9, ZNF394, SNX21,
ICA1L, DYNLT2B, ABI2, NME5, CCDC82, SPAG8, RFX3, DZANK1, GLT8D1, MAK, DNAAF11, FAM161A, PRMT9, CFAP69, CEP126, TTLL10, BBOF1, CIMAP3, ANKRD45, ARMC2, LRRC49, CFAP52, GKAP1, TEX9, RIBC1,
PPIL6, EFCAB6, PTP4A1, RSPH3, MBOAT1, PPP2R3C, TSNAXIP1, CFAP54, LRRC34, SNX14, CFAP61, TCTN1, CCDC171, FAM81B, CFAP53, TTLL5, DDX59, CIMIP6, FAM76A, WDR93, CCDC191, FUZ, STK33, AK8, SPAG16,
CFAP43

Transcription factor: ZNF487 (zinc finger protein 487)
